Transcription factor: Tbx19 (T-box 19) (part 2 of 2)
Species: Mus musculus
Database: UniBind robust binding sites
Method: ChIP-seq peaks with a well-placed motif match, within 1000 bases of a transcription start site; from most of the collection's experiments

Genes with a site, most supported first, continued:
Dym, Hdhd2, Ark2c, Naa12, Txnl4a, Timm21, Fbxo15, Tmx3, 1810055G02Rik, Gm36608, Ndufs8, Ndufv1, Cdk2ap2, Aip, ENSMUSG00000117718, Kdm2a, Top6bl, Rbm4b, Rbm14, Gm21992, Ccs, Ccdc87, Ctsf, Actn3, Zdhhc24,
Brms1, Yif1a, Rab1b, Sf3b2, Gm50203, Sart1, ENSMUSG00000117959, Gm50315, Tigd3, Dpf2, Gm42067, Pola2, Mrpl49, Fau, Atg2a, Sf1, ENSMUSG00000079467, Esrra, Gpr137, Bad, Fkbp2, Macrod1, Naa40, Rtn3, Atl3,
Slc3a2, Gm25855, Gm25894, ENSMUSG00000108414, Nxf1, Gm50131, Hnrnpul2, Ttc9c, Ints5, Eef1g, Asrgl1, ENSMUSG00000024658, Incenp, ENSMUSG00000118100, Gm50324, Gm50346, Lrrc10b, Vwce, Vps37c, Tmem109, Patl1, Or4d6, Zfp91, Lpxn, Gm44505,
Cep78, C130060C02Rik, Vps13a, ENSMUSG00000046388, Carnmt1, D030056L22Rik, Smc5, Fxn, Pabir1, Zng1, Gm50113, Brd10, Gm50373, Uhrf2, Sgms1, Sgms1os1, Minpp1, Gm54639, Atad1, Gm8978, Rpp30, Tnks2, Cpeb3, Fra10ac1, Gm50141,
Zdhhc16, Exosc1, Mms19, Ubtd1, Hoga1, Pi4k2a, Zfyve27, Pyroxd2, Cutc, Cox15, Dnmbp, Erlin1, Ndufb8, Gm26644, Gm20395, Sfxn3, Pdzd7, Oga, Ldb1, Nfkb2, 4833438C02Rik, Fbxl15, Actr1a, Sufu, Arl3,
Sfxn2, Cnnm2, Nt5c2, Ina, Pcgf6, Taf5, Gm50339, Slk, Xpnpep1, 4833407H14Rik, Dusp5, Gm50394, Vwa2, 4930449E18Rik, Fhip2a, B230217O12Rik, Eno4, Eif3a, Grk5, Rpp38, Meig1, Suv39h2, Cdnf, Msantd7, Hspa14,
Upf2, Taf3, ENSMUSG00000103570, Atp5f1c, Kin, Rbm17, Il15ra, ENSMUSG00000086340, Mllt10, Dnajc1, Otud1, Enkur, Thnsl1, Pdss1, ENSMUSG00000069136, Yme1l1, Mastl, Ehmt1, Zmynd19, Nrarp, Anapc2, Ssna1, Grin1, Man1b1, C8g,
Fbxw5, Rabl6, Gm13539, Camsap1, Pmpca, Entr1, Sec16a, 0610009E02Rik, Surf6, Rexo4, Wdr5, Rxra, Ttf1, Ntng2, Slc27a4, ENSMUSG00000088348, Sptan1, Dync2i2, Set, Zdhhc12, Tbc1d13, Endog, Dolpp1, BC005624, Usp20,
Ncs1, Exosc2, Nup214, ENSMUSG00000050592, Pomt1, ENSMUSG00000086216, Golga2, Swi5, Dnm1, Ciz1, Ptges2, Eeig1, Ralgps1, Zbtb43, Pbx3, Mapkap1, Gapvd1, Hspa5, Psmd5, Phf19, Rab14, Morn5, Ndufa8, Rc3h2, Lhx2,
Nek6, Arpc5l, Golga1, Epc2, Kif5c, Wdsub1, Scn2a, Ppig, Phospho2, Cfap210, Slc25a12, Metap1d, ENSMUSG00000086231, Ola1, Scrn3, Cirsr, Atf2, Atp5mc3, ENSMUSG00000052371, Rbm45, Gm14463, Neurod1, Itprid2, Zc3h15, Zdhhc5,
Clp1, Ssrp1, P2rx3, Fnbp4, Mtch2, Psmc3, Gm13778, Syt13, Ext2, ENSMUSG00000075020, Gm10800, Nat10, Hipk3, Cstf3, Pax6, Kif18a, Slc12a6, ENSMUSG00000096764, Dph6, Gm13972, Cdin1, Gm13977, Srp14, Bmf, Disp2,
Knl1, Rad51, Chp1, Exd1, Mga, Snap23, Cdan1, AV039307, Ttbk2, Mapda, Lcmt2, Mfap1b, Mageb3, Spg11, ENSMUSG00000081219, Spata5l1, ENSMUSG00000086416, Shc4, Eid1, Gabpb1, ENSMUSG00000098024, Usp8, Ncaph, Stard7, ENSMUSG00000103957,
Zfp661, Anapc1, Zc3h8, Nop56, Mrps26, 4930473A02Rik, Ddrgk1, Cenpb, Pank2, Pcna, ENSMUSG00000087377, Gm22245, Chgb, Tmx4, Plcb4, Ankef1, Mkks, Slx4ip, Gm56450, Macrod2, Flrt3, Dstn, Rrbp1, Snx5, Mgme1,
Sec23b, Gm14092, Crnkl1, Cfap61, Ralgapa2, Kiz, Nxt1, Gzf1, Napb, Entpd6, Nanp, Tbc1d20, Bcl2l1, Pdrg1, ENSMUSG00000079001, Eif2s2, Itch, Map1lc3a, Pigu, Mir695, Edem2, Uqcc1, Cep250, Ergic3, 6430550D23Rik,
Phf20, Dlgap4, 4930405A21Rik, Rab5if, 5430405H02Rik, Ndrg3, Dsn1, Samhd1, Tti1, Rprd1b, Ralgapb, Top1, Plcg1, Zhx3, Mybl2, Oser1, ENSMUSG00000099632, Fitm2, ENSMUSG00000053353, Ttpal, Sys1, Gm14302, Gm20458, Dbndd2, Wfdc16,
Dnttip1, Wfdc3, Ube2c, ENSMUSG00000086453, Pcif1, ENSMUSG00000085618, ENSMUSG00000088926, Cse1l, Stau1, Znfx1, Zfas1, Gm25878, ENSMUSG00000098430, Ube2v1, ENSMUSG00000085914, Gm20431, Peds1, Cebpb, Pard6b, Adnp, Tshz2, Zfp217, Gm14640, Aurka, Cstf1,
Rae1, Vapb, Nelfcd, Prelid3b, Phactr3, Lsm14b, Mtg2, Mrgbp, Dido1, Gid8, Ythdf1, Ppdpf, Gmeb2, Zbtb46, Dnajc5, Samd10, Prpf6, Tcea2, Myt1, Pcmtd2, Polr3k, Zfhx4, Pex2, Gm37918, Mrps28,
Zbtb10, Pag1, Snx16, Lrrcc1, Cyp7b1, Mtfr1, ENSMUSG00000082766, ENSMUSG00000088115, Tnik, Rpl22l1, ENSMUSG00000103827, Pik3ca, Zfp639, Ndufb5, Mrpl47, Mccc1, Mccc1os, Anxa5, 1810062G17Rik, Mir7009, Ccna2, Gm12532, Gm42751, Plk4, Mfsd8,
Abhd18, Gm2011, 6430590A07Rik, Pgrmc2, D3Ertd751e, Sclt1, Slc7a11, Naa15, Rab33b, Gm38160, Maml3, Cog6, ENSMUSG00000106270, Exosc8, Alg5, Rfxap, Nbea, Serp1, Eif2a, Selenot, Siah2, 4930593A02Rik, Mbnl1, Plch1, Slc33a1,
Gmps, Rsrc1, Schip1, ENSMUSG00000102677, Gm35584, Ift80, Smc4, Trim59, Golim4, Gm37256, Ppid, Etfdh, 4930579G24Rik, ENSMUSG00000056023, Plrg1, ENSMUSG00000074513, Tmem154, Fbxw7, Lrba, Dclk2, Mettl25b, Isg20l2, Naxe, 1700113A16Rik, Cct3,
Tsacc, Lmna, Mir1905, Syt11, ENSMUSG00000078684, Gon4l, Ash1l, Dap3, Rusc1, Clk2, Scamp3, Krtcap2, Trim46, Gm22642, Chrnb2, Jtb, Ints3, Chtop, Them4, Mrpl9, Oaz3, Selenbp2, Pip5k1a, Arnt, Prpf3,
Gm26594, Anp32e, H2bc21, H2ac20, Gm15444, ENSMUSG00000106431, Nudt17, Pde4dip, Gm42819, Wars2, Tent5c, ENSMUSG00000053957, Sike1, Csde1, Dennd2c, Bcas2, ENSMUSG00000084508, Dclre1b, Ap4b1, Gm43064, Rsbn1, Lrig2, ENSMUSG00000105659, Slc16a1, Cimap3,
ENSMUSG00000106093, Rbm15, Ahcyl1, Gstm5, 4933431E20Rik, Atxn7l2, Psma5, ENSMUSG00000085102, Sars1, Tmem167b, Taf13, Gpsm2, Prpf38b, Rtca, Gm42892, Alg14, Slc44a3, A530020G20Rik, Arln, 4933405D12Rik, Usp53, Snora24, ENSMUSG00000104960, Tram1l1, Gm42514,
Larp7, Zgrf1, Ap1ar, Gm43653, Egf, Gar1, Cfi, Pla2g12a, Ostc, Gm43116, Papss1, Cisd2, Gm42822, Lamtor3, Gm43689, Trmt10a, Mttp, Metap1, Eif4e, Mir1956, Gtf2b, Gm43445, Selenof, Hs2st1, Ssx2ip,
Spata1, Gng5, Rabggtb, ENSMUSG00000065463, Gm43400, Acadm, Erich3, Lrriq3, Fpgt, Negr1, ENSMUSG00000085084, Gm42942, ENSMUSG00000086708, Srsf11, Tmem68, Tgs1, Plag1, Chchd7, Ubxn2b, Sdcbp, Asph, ENSMUSG00000085558, Ccne2, Rad54b, Pdp1,
1700123M08Rik, Rbm12b2, Rbm12b1, ENSMUSG00000080359, Otud6b, Gm11844, Rmdn1, Wwp1, Usp45, Pnisr, Coq3, Ndufaf4, Ufl1, Lyrm2, Pnrc1, Akirin2, Rars2, Orc3, Zfp292, Aco1, Topors, Ndufb6, Dnaja1, Mir207, Bag1,
Chmp5, Nfx1, Ubap2, Dcaf12, Kif24, Nudt2, Fam219a, Dnai1, Dnajb5, Rusc2, Ccdc107, Rmrp, Arhgef39, Rnf38, Zbtb5, 1700055D18Rik, Exosc3, Slc25a51, ENSMUSG00000088892, Tdrd7, Ncbp1, Tstd2, Xpa, Trmo, Coro2a,
Alg2, Sec61b, Stx17, Tex10, Nipsnap3b, Lexis1, Fsd1l, Tmem38b, Rad23b, Klf4, Gm12520, Elp1, Abitram, D630039A03Rik, Zkscan16, Dnajc25, ENSMUSG00000092345, Gng10, Ptbp3, ENSMUSG00000046145, Hsdl2, Zfp37, Akna, Atp6v1g1, Trim32,
Cdk5rap2, Tle1, C630043F03Rik, Kdm4c, ENSMUSG00000085482, Ptprd, Gm11268, Snapc3, Ccdc171, Cntln, Haus6, Dennd4c, Rps6, Mllt3, Gm12631, Focad, Cdkn2a, Elavl2, Plaa, Jun, Hook1, 9530080O11Rik, ENSMUSG00000085710, Kank4os, Usp1,
Alg6, Pgm1, Mir101a, E130102H24Rik, Sgip1, Gm12710, Slc35d1, Oma1, Ttc22, Pars2, Lrrc42, Ift25, Dio1, Lrp8, Lrp8os3, Czib, Scp2, Cc2d1b, Gm12743, Txndc12, Btf3l4, Nrdc, Elavl4, Mknk1, Faah,
Lrrc41, Uqcrh, Ipp, Tmem69, Gpbp1l1, Akr1a1, Eif2b3, Eri3, Gm17114, Slc2a1, Gm12868, P3h1, AU022252, Ppih, Ccdc30, Foxj3, Hivep3, Ctps1, Nfyc, Smap2, Ppt1, Trit1, Ndufs5, Mycbp, Utp11,
Yrdc, 1110065P20Rik, Cdca8, Airim, Meaf6, Gm12932, Zmym4, Zmym1, Zmym6, Gjb3, Phc2, Rnf19b, 1700086P04Rik, Rbbp4, Zbtb8os, Iqcc, Txlna, Khdrbs1, Ptp4a2, Taf12, Trnau1ap, Rcc1, Snora73a, Snhg3, Med18,
Dnajc8, Rpa2, Ppp1r8, Stx12, Gm13033, ENSMUSG00000089298, Gpr3, Wdtc1, Arid1a, Sh3bgrl3, Stmn1, ENSMUSG00000092812, Mtfr1l, Tmem50a, Rsrp1, Srrm1, Srsf10, Pithd1, Zfp46, Kdm1a, C1qa, Cdc42, Usp48, Rap1gap, Rap1gapos,
Pink1, ENSMUSG00000098364, Otud3, Tmco4, Capzb, Akr7a5, Slc66a1, Ubr4, Aldh4a1, Crocc, Szrd1, Fbxo42, Cplane2, Spen, ENSMUSG00000048406, Agtrap, Srm, Tardbp, Casz1, Ube4b, Tmem201, H6pd, Gpr157, Eno1, Errfi1,
1700045H11Rik, Park7, Dnajc11, Klhl21, Gm9768, Espn, Acot7, Rpl22, Kcnab2, Nphp4, Dffb, Cep104, Trp73, Wrap73, Ttc34, Prxl2b, Pex10, Rer1, Morn1, Cfap74, Gnb1, Nadk, Cdk11b, Gm16023, Fndc10,
Ssu72, Atad3a, Atad3aos, Vwa1, Dvl1, Ints11, Cptp, Acap3, Pusl1, Ube2j2, Sdf4, B3galt6, Gm16008, Pex1, Rbm48, Krit1, Ankib1, Gm23993, Adam22, Rundc3b, Pclo, Magi2, 4921504A21Rik, ENSMUSG00000087768, A630072M18Rik,
Fam185a, Ccdc146, Napepld, Kmt2e, 5031425E22Rik, Srpk2, Tomm7, Klhl7, Prkag2, Gm18343, Xrcc2, Rbm33, Rnf32, Ube3c, Dnajb6, ENSMUSG00000053121, Selenoi, Mapre3, ENSMUSG00000106229, Agbl5, Preb, Cad, Mpv17, ENSMUSG00000101678, Gtf3c2,
Zfp513, Ift172, Gm43809, Ppp1cb, Gm43312, Yes1, ENSMUSG00000107277, Ywhah, Ctbp1, Uvssa, Fam53a, ENSMUSG00000097271, Slbp, ENSMUSG00000106834, Nelfa, Nicol1, Poln, Haus3, Zfyve28, Cfap99, Nop14, Grk4, Ablim2, Afap1, Tada2b,
Cfap184, Msx1, Stx18, Zbtb49, Lyar, Wdr1, Med28, Gm42770, Sod3, Sepsecs, Anapc4, Rbpj, Pgcka1, Wdr19, Rfc1, Ugdh, Smim14, Gm43552, ENSMUSG00000107195, Ube2k, Apbb2, Gnpda2, Nfxl1, Gm43499, ENSMUSG00000107272,
Fip1l1, Gm43102, Clock, Gm7467, ENSMUSG00000072852, Ppat, Paics, Polr2b, Noa1, Cenpc1, Gm5717, Utp3, Grsf1, Cox18, G3bp2, Uso1, Naaa, 2010109A12Rik, Ccni, Gm8041, Enoph1, Hnrnpdl, 5430416N02Rik, ENSMUSG00000098711, ENSMUSG00000098793,
Gm42690, Lin54, ENSMUSG00000088742, Coq2, Abraxas1, Gm43514, Cds1, Arhgap24, Aff1, Nudt9, Gm43545, Lrrc8b, Lrrc8d, Zfp644, Gm28039, Btbd8, Glmn, Rpap2, Gm26692, ENSMUSG00000105421, Rpl5, Mtf2, Ccdc18, Tmed5, ENSMUSG00000072769,
Pcgf3, Tmem175, Gak, Dgkq, Idua, Gtpbp6, Chfr, Ankle2, ENSMUSG00000104970, Fbrsl1, Gm42596, Ep400, Gm15559, Ulk1, Pitpnb, ENSMUSG00000099219, Gm27680, 2900026A02Rik, Sart3, Iscu, Git2, Sppl3, Cabp1, Srsf9, Cox6a1,
ENSMUSG00000107288, Sirt4, Rab35, 1110006O24Rik, ENSMUSG00000086055, Srrm4, Pebp1, Ksr2, Spring1, Rnft2, Ddx54, Rita1, Naa25, Tmem116, Erp29, Mapkapk5, Adam1a, Gm42878, Acad12, Acad10, Brap, Vps29, Rad9b, Tmem120b, Bcl7a,
ENSMUSG00000087336, Diablo, Vps33a, Denr, Ccdc62, Mphosph9, Mtrfr, Snrnp35, Ccdc92, Zfp664, Dhx37, Gm43752, Aacs, Gm42945, Fzd10os, Fzd10, Rimbp2, Stx2, Ran, Sumf2, Chchd2, Chchd2l2, Nupr2, Vkorc1l1, Tpst1,
Sbds, Tyw1, Galnt17, Castor2, Gm15627, Rcc1l, B230377A18Rik, Gtf2ird2, Gtf2i, Rfc2, Eif4h, Gm43372, Bcl7b, Baz1b, Tmem120a, Polr2j, Lrwd1, Alkbh4, Prkrip1, Plod3, Znhit1, Vgf, Ap1s1, Pop7, 9130604C24Rik,
Nyap1, Mepce, Zcwpw1, Cops6, Mblac1, Lamtor4, Chlsn, Chst12, Wipi2, Actb, Rnf216, Spdye4b, Rbak, Zfp12, Daglb, Fam220a, Smim10l3, Usp42, ENSMUSG00000097287, Tecpr1, Gm43267, Smurf1, Arpc1a, Ptcd1, Cpsf4,
Rnf6, Cdk8, Usp12, ENSMUSG00000104845, Gtf3a, Lnx2, Polr1d, Pan3, Gm43156, Mtus2, Gm15721, Slc7a1, Katnal1, Pds5b, ENSMUSG00000097321, Hepacam2, Sem1, Sdhaf3, Gm26774, Asns, Tmem106b, Samtor, Capza2, Gm13899, Lsm8,
ENSMUSG00000106874, Ing3, Cped1, Ndufa5, Asb15, Wasl, Pot1a, Zfp800, Snd1, Hilpda, Calu, Atp6v1f, Ahcyl2, Nrf1, 1700012C14Rik, Tmem209, Ssmem1, Cep41, Mest, Mir29b-1, Mir29a, Podxl, Slc35b4, Cald1, Wdr91,
Cnot4, Ubn2, Luc7l2, Ndufb2, Gm16272, Braf, Casp2, Tpk1, Ezh2, Zfp786, Krabd3, Gm16630, Atp6v0e2, 1700026J14Rik, Repin1, Gm44965, ENSMUSG00000108117, Malsu1, Gsdme, Cycs, 5430402O13Rik, Gm44109, Hnrnpa2b1, Cbx3, Snx10,
Skap2, Gm44077, ENSMUSG00000085412, Hibadh, Fkbp14, Plekha8, Gars1, Lsm5, Kbtbd2, ENSMUSG00000108080, Lancl2, Tigd2, Gm35386, Mad2l1, Gadd45a, E230016M11Rik, Serbp1, Rpia, Eif2ak3, Krcc1, Mir8112, Chmp3, ENSMUSG00000107406, Kdm3a, Immt,
Gm44771, Polr1a, Ptcd3, St3gal5, Gm44235, Gcfc2, Pole4, Aup1, Htra2, Pcgf1, Dctn1, Tet3, B230319C09Rik, Gm25054, Nagk, Zfp638, Gm33024, Spr, Alms1, Pcyox1, Tia1, Pcbp1, 1600020E01Rik, Gmcl1, Gm44036,
Nfu1, Gfpt1, Isy1, Cnbp, ENSMUSG00000107798, Copg1, Rpn1, Zxdc, Nup210, Hdac11, Tmem43, Chchd4, Slc6a6, Rbsn, ENSMUSG00000045095, Lrig1, 4930511E03Rik, Tmf1, ENSMUSG00000094510, Gm32592, Ppp4r2, Gm44169, Trnt1, Arl8b, Gm44162,
Rad18, Setd5, Gt(ROSA)26Sor, Tada3, Arpc4, Rpusd3, Brk1, Tsen2, Raf1, ENSMUSG00000107994, Mbd4, Ift122, Tmcc1, Bms1, Zfp248, Ankrd26, Adipor2, Fbxl14, Wnk1, Kdm5a, Hdhd5, Atp6v1e1, Bcl2l13, Mical3, Pex26,
Phc1, Pex5, Ing4, Gm44597, 4930417O13Rik, Ndufa9, Rad51ap1, Ferry3, Tigar, Foxm1, Rhno1, Itfg2, Etv6, Gpr19, 2810454H06Rik, Lockd, Fam234b, Wbp11, BC049715, Strap, 5330439B14Rik, Sox5, Etfrf1, Dnai7, Bhlhe41,
Fgfr1op2, Ints13, Med21, Rep15, 1700049E15Rik, Sinhcaf, Rps9, Leng8, D030047H15Rik, Rdh13, Ppp6r1, Gm44878, Ube2s, Zfp784, U2af2, Gm45133, Zfp787, Gm45841, Gm36371, Zfp444, Zfp667, Zfp78, ENSMUSG00000110243, Zfp329, Zscan22,
Rps5, Zfp446, Trim28, Chmp2a, Ube2m, Mzf1, Selenow, Dhx34, Sae1, Arhgap35, Dact3, 9330104G04Rik, Pnma8a, Psg16, Nova2, Mypop, Sympk, Foxa3, Fbxo46, Qpctl, Snrpd2, Fosb, Ercc2, A930016O22Rik, Ppp1r37,
Gm16175, Gm19345, Pvr, ENSMUSG00000090075, Zfp94, Smg9, Cadm4, Irgq, Gm53033, Xrcc1, Dedd2, ENSMUSG00000108523, Zfp526, Gsk3a, Erf, Megf8, Bckdha, Exosc5, B9d2, Ccdc97, Gm45226, Cyp2s1, Gm46015, Sertad1, Zfp60,
Psmc4, Fbl, ENSMUSG00000109015, Dyrk1b, Eid2, Eid2b, Rps16, ENSMUSG00000077711, Hnrnpl, Gm44702, Actn4, Map4k1, Eif3k, Yif1b, Zfp30, Zfp383, Zfp568, Zfp14, Zfp82, Zfp260, Zfp382, Capns1, Tbcb, Polr2i, Gm50483,
Psenen, U2af1l4, Gm49396, Uba2, Gm12758, ENSMUSG00000086526, Nudt19, ENSMUSG00000097509, Pdcd5, Uri1, Ccne1, Zfp619, Gm33989, 2610021A01Rik, Etfb, Etfbl, Zfp175, Gm44818, Zfp719, Emc10, Garin5a, Vrk3, Zfp473, Atf5, ENSMUSG00000074141,
Nup62, Akt1s1, Tbc1d17, Mir707, Pnkp, Med25, Ap2a1, Pih1d1, Aldh16a1, Kash5, Snrnp70, Ftl1, ENSMUSG00000110350, Fgf21, ENSMUSG00000110357, ENSMUSG00000003271, Lmtk3, Grin2d, Tmem143, Syngr4, Odad1, Gm45442, Nomo1, Abcc8, Gtf2h1,
Hps5, Ldha, Misfa, Spty2d1, Gm32031, LOC102637012, Nav2, Gm44913, Prmt3, Ube3a, ENSMUSG00000096076, Mir344, Mir344-2, Mir344g, A330076H08Rik, ENSMUSG00000094304, Klf13, Fan1, Mphosph10, Mcee, Nsmce3, Tjp1, Tars3, Tm2d3, 1810008I18Rik,
Chaserr, Akap13, ENSMUSG00000108603, Isg20, Polg, ENSMUSG00000108599, Mesp2, Gm45203, Rccd1, Unc45a, Pde8a, Rps17, 2900076A07Rik, Fsd2, 3110040N11Rik, Gm45845, Gm45016, Sh3gl3, Gm45089, Mex3b, ENSMUSG00000109383, ENSMUSG00000085080, Mesd, Gm49493, Gm44996,
Eed, E230029C05Rik, Picalm, 2310010J17Rik, Gm45222, Tmem126a, Gm44907, Tenm4, Alg8, Thap12, ENSMUSG00000086477, Neu3, Lipt2, Ppme1, C2cd3, Coa4, Rab6a, Mrpl48, Arhgef17, Clpb, Anapc15, Mrpl17, Dennd2b, Akip1, Tmem9b,
4930431P19Rik, Rnf141, Eif4g2, Galnt18, Tead1, ENSMUSG00000085945, Rassf10, Gm45614, Psma1, Gm15500, Smg1, 4930583K01Rik, ENSMUSG00000108856, Ccp110, Thumpd1, ENSMUSG00000053081, Usp31, Ubfd1, Ears2, Ndufab1, Dctn5, Palb2, Rbbp6, ENSMUSG00000108452, Kdm8,
Katnip, Gtf3c1, Sh2b1, Atxn2l, Sgf29, 2510046G10Rik, Aldoa, Ino80e, Hirip3, Taok2, Tmem219, Kctd13, Pagr1a, Pagr1b, Maz, Mylpf, Tbc1d10b, Srcap, 1700008J07Rik, Rnf40, Cfap119, Bcl7c, Mir762, Setd1a, Stx4a,
Zfp696, Mcmbp, Sec23ip, Gm44672, Wdr11, Ate1, Nsmce4a, Plekha1, ENSMUSG00000086108, 2310057M21Rik, Pstk, Acadsb, Ikzf5, Zranb1, Fgfr2, Ctbp2, Uros, Bccip, Dhx32, Fank1, 9430038I01Rik, Glrx3, Ppp2r2d, Mapk1ip1, Jakmip3,
Lrrc27, Stk32c, Gm45328, Zfp511, Tubgcp2, Caly, Mtg1, Rnh1, Gatd1, Slc25a22, Ap2a2, Tollip, Ctsd, Tssc4, Kcnq1ot1, Nap1l4, Nadsyn1, Shank2, Ppfia1, Fadd, Pex11g, Mcoln1, Trappc5, Gm45231, Map2k7,
Gm49320, Timm44, Gm44761, Lig4, Abhd13, B930025P03Rik, Cars2, Ankrd10, Mir7238, Tubgcp3, 4931415C17Rik, Slc9d1, Dcun1d2, ENSMUSG00000107742, Tfdp1, Fbxo25, Tdrp, Erich1, ENSMUSG00000074461, Cln8, Kbtbd11, Myom2, Mcph1, Atp7b, Alg11,
Vdac3, Ap3m2, ENSMUSG00000054822, Gpat4, ENSMUSG00000103925, Golga7, Gm45412, Gm26714, Fgfr1, Letm2, ENSMUSG00000043794, Ddhd2, Gm17484, Lsm1, Bag4, Ash2l, Hgsnat, Rnf170, Hook3, Gm45692, Thap1, Tti2, Snord13, Mak16, Wrn,
Purg, Gtf2e2, ENSMUSG00000049476, Eri1, Gm38414, Gm26150, AI429214, Tusc3, Fgf20, Micu3, Mir7666, Mtmr7, Gm16192, Pcm1, Asah1, Gm6329, Tlr3, Gm45542, Sorbs2, Ufsp2, Cfap96, Lrp2bp, Ankrd37, ENSMUSG00000088629, Cfap97,
Cenpu, Ing2, ENSMUSG00000074357, Aga, Spcs3, Clcn3, ENSMUSG00000045746, Atp6v1b2, Slc18a1, Zfp963, Zfp866, Gm20422, Pbx4, Ndufa13, Yjefn3, Hapln4, Ncan, Borcs8, Rfxank, ENSMUSG00000079033, Armc6, Sugp2, Upf1, Crtc1, Ell,
Isyna1, Ssbp4, Gm45546, Lsm4, Jund, ENSMUSG00000080058, Ocel1, Ankle1, Mvb12a, Pgls, Zfp709, Zfp961, Rab8a, Gm16091, Ap1m1, Eps15l1, Gm45779, Cherp, Med26, Tmem38a, Smim7, Mmaa, ENSMUSG00000097174, Otud4, Anapc10,
Abce1, Smarca5, Usp38, Scoc, Ndufb7, Gm45823, Tecr, Ddx39a, Mir8111, Brme1, Cc2d1a, Gm37352, Mri1, Yju2b, Rad23a, Farsa, Rnaseh2a, Zfp791, 4921524J17Rik, 1700051O22Rik, N4bp1, ENSMUSG00000098434, Heatr3, ENSMUSG00000055968, Mir7071,
Bbs2, Mt2, Gm45774, ENSMUSG00000110710, Setd6, Cnot1, Cklf, Nae1, Ca7, Tradd, Fbxl8, Matcap1, ENSMUSG00000110611, Zdhhc1, Atp6v0d1, ENSMUSG00000104168, Gfod2, Slc7a6, Zfp90, Utp4, Chtf8, Derpc, Nfat5, Nob1, Ist1,
Cmtr2, Fcsk, Zfp1, Cfdp1, Tmem170, 4933408N05Rik, Wwox, Gcsh, ENSMUSG00000110494, Mphosph6, ENSMUSG00000074065, Mbtps1, Usp10, ENSMUSG00000092329, 6430548M08Rik, ENSMUSG00000080549, Gse1, 1700016A09Rik, Mthfsd, Fbxo31, Map1lc3b, Banp, Gm27011, Zc3h18, Mvd,
Snai3, Cdt1, Spg7, Cdk10, Fanca, Tcf25, Afg3l1, Abcb10, Pgbd5, Cog2, Arv1, Ttc13, Sprtn, Exoc8, Ntpcr, Tarbp1, Irf2bp2, Gm26397, Tomm20, Gm10722, Gm11168, Mir101c, Kbtbd3, Aasdhppt, Birc2,
Cfap300, Mtmr2, Med17, Cep295, Chordc1, Zfp317, Dnmt1, Tyk2, Atg4d, Carm1, Yipf2, Timm29, Smarca4, Ccdc159, Tmem205, Prkcsh, Odad3, Zfp653, Gm16845, Gm49318, Elof1, ENSMUSG00000111856, Zfp809, Zfp810, Anln,
Rp9, Bbs9, Jam3, Zbtb44, ENSMUSG00000111673, Barx2, Rpusd4, Sir2l1, Gm25630, Ddx25, Pus3, Hyls1, Pate2, Stt3a, Gm26787, Siae, ENSMUSG00000111573, Or10g7, Hspa8, Sc5d, ENSMUSG00000087456, Cbl, Hinfp, Vps11, Slc37a4,
Rps25, Trappc4, Cenatac, ENSMUSG00000060380, Ube4a, Pafah1b2, Apoa5, Nxpe4, Rexo2, Gm5617, Rbm7, Zw10, ENSMUSG00000105991, Pts, Gm47077, Sdhd, Timm8b, Pih1d2, Nkapd1, Dlat, Dixdc1, Fdxacb1, Cfap68, Btg4, Fdx1,
Ddx10, Npat, Atm, Rab39a, Dmxl2, Idh3a, Mir5710, Ireb2, Psma4, AY074887, Chrna5, Gm47887, Scaper, Gm7435, Imp3, Snupn, Man2c1, Man2c1os, Neil1, Cox5a, Fam219b, ENSMUSG00000097445, Scamp2, Edc3, Arid3b,
Cd276, Neo1, Adpgk, Arih1, Parp6, Myo9a, Senp8, Pias1, ENSMUSG00000094201, 2300009A05Rik, Gm16759, Rab11a, Clpx, Mtfmt, Oaz2, Zfp609, Ppib, Tpm1, Vps13c, Gm28195, Ice2, Bnip2, Gm28731, Rnf111, Sltm,
ENSMUSG00000096160, Nedd4, Ccpg1, Pierce2, Rsl24d1, Atosa, Tmod2, Lysmd2, Gm37871, Elovl5, Fbxo9, Cilk1, Mto1, Gm17324, Cdc50a, 4930429F24Rik, Myo6, Phip, Tent5a, Ube3d, Snap91, Cep162, Gm28231, Snx14, Snhg5,
Tmed3, Morf4l1, U2surp, Gm28424, Nmnat3, Copb2, ENSMUSG00000051074, Faim, Pik3cb, Nck1, Stag1, Pccb, Msl2, Ky, Cep63, Anapc13, Amotl2, ENSMUSG00000065466, Rab6b, Cdv3, ENSMUSG00000089497, Dnajc13, Atp2c1, Alas1, Gm33564,
Abhd14b, Abhd14a, Parp3, Rrp9, Tex264, Dcaf1, Rbm15b, Dock3, ENSMUSG00000092963, Nprl2, Cyb561d2, Rassf1, Ifrd2, Gm16343, Ip6k1, 4930535L15Rik, Rnf123, Bsn, Gm37230, Gm37247, Ndufaf3, ENSMUSG00000103103, Arih2, Prkar2a, Celsr3,
Uqcrc1, Map4, Smarcc1, Mir6236, Elp6, Scap, Ptpn23, Kif9, Klhl18, Ccdc12, Als2cl, Tmie, Mlh1, Epm2aip1, Gm36367, Pdcd6ip, Ubp1, Dync1li1, Azi2, Cmc1, Gm17399, Myd88, Acaa1a, Exog, 4930516B21Rik,
Rpsa, Rpl14, 5830454E08Rik, Gm47064, Sec22c, Nktr, Higd1a, ENSMUSG00000111079, Pomgnt2, ENSMUSG00000111873, Snrk, Abhd5, Tcaim, Exosc7, Zdhhc3, Cdcp1, ENSMUSG00000110834, Ppp2r3d, Praf2, Rpgr, 1810030O07Rik, 5730405O15Rik, Fundc1, Slc9a7, Cdk16,
Syn1, Gm21870, Gm14565, Dcaf12l1, Aifm1, Rbmx2, Pabir2, Mmgt1, Rbmx, Atp11c, Fmr1, ENSMUSG00000098736, Ids, Tmem185a, Haus7, Idh3g, Ssr4, Pdzd4, Mecp2, Emd, Rpl10, ENSMUSG00000015290, Slc10a3, Prkx, Cfap47,
Pola1, Maged1, Arhgef9, Pja1, Snx12, Nono, Ogt, Gm9095, Ercc6l, Rps4x, Ftx, Magt1, Hdx, Trmt2b, Cenpi, Rpl36a, Bhlhb9, Rab9b, Radx, Acsl4, Pak3, Vcf2, Maged2, Fam120c, A230072E10Rik,
Kdm5c, Mageh1, 9530051G07Rik, Map7d2, Rbbp7
